Human Inh L1 LAMP5 RAB11FIP1
Homo sapiens, Enrichr library Allen Brain Atlas 10x scRNA 2021

Set type: marker genes of a cell type
Resource: https://portal.brain-map.org/

Up-regulated or higher (69):
- NLGN4Y (neuroligin 4 Y-linked)
- EXOSC10 (exosome component 10)
- GCNT2 (glucosaminyl (N-acetyl) transferase 2 (I blood group))
- PER3 (period circadian regulator 3)
- MXD4 (MAX dimerization protein 4)
- EPHB2 (EPH receptor B2)
- FREM1 (FRAS1 related extracellular matrix 1)
- OCA2 (OCA2 melanosomal transmembrane protein)
- GABPB2 (GA binding protein transcription factor subunit beta 2)
- LOC105376541
- PLEKHO1 (pleckstrin homology domain containing O1)
- ABCC1 (ATP binding cassette subfamily C member 1 (ABCC1 blood group))
- HAPLN1 (hyaluronan and proteoglycan link protein 1)
- TMEM74B (transmembrane protein 74B)
- SPATA6L (spermatogenesis associated 6 like)
- IL6ST (interleukin 6 cytokine family signal transducer)
- AQR (aquarius intron-binding spliceosomal factor)
- KIRREL1 (kirre like nephrin family adhesion molecule 1)
- RRAS2 (RAS related 2)
- ZNF362 (zinc finger protein 362)
- LOC105369172
- PMEPA1 (prostate transmembrane protein, androgen induced 1)
- LOC101928174
- SNCAIP (synuclein alpha interacting protein)
- ITGB1 (integrin subunit beta 1)
- VAT1L (vesicle amine transport 1 like)
- DCBLD2 (discoidin, CUB and LCCL domain containing 2)
- LINC02899 (long independently transcribed non-coding RNA 2899)
- TTTY14 (testis expressed transcript, Y-linked 14)
- NR2F1 (nuclear receptor subfamily 2 group F member 1)
- TRPC3 (transient receptor potential cation channel subfamily C member 3)
- PCP4L1 (Purkinje cell protein 4 like 1)
- HSPBAP1 (HSPB1 associated protein 1)
- PPP1R2 (protein phosphatase 1 regulatory inhibitor subunit 2)
- GABBR2 (gamma-aminobutyric acid type B receptor subunit 2)
- TMEM164 (transmembrane protein 164)
- HECW2 (HECT, C2 and WW domain containing E3 ubiquitin protein ligase 2)
- TXLNB (taxilin beta)
- UTY (ubiquitously transcribed tetratricopeptide repeat containing, Y-linked)
- LMCD1-AS1 (LMCD1 antisense RNA 1)
- FGF13 (fibroblast growth factor 13)
- POLA1 (DNA polymerase alpha 1, catalytic subunit)
- CSAD (cysteine sulfinic acid decarboxylase)
- SRM (spermidine synthase)
- LRRC37A (leucine rich repeat containing 37A)
- COLQ (collagen like tail subunit of asymmetric acetylcholinesterase)
- USP9Y (ubiquitin specific peptidase 9 Y-linked)
- ARL17B (ARF like GTPase 17B)
- JAM2 (junctional adhesion molecule 2)
- PDSS1 (decaprenyl diphosphate synthase subunit 1)
- CBLN4 (cerebellin 4 precursor)
- PXK (PX domain containing serine/threonine kinase like)
- LINC01630 (long independently transcribed non-coding RNA 1630)
- BTBD8 (BTB domain containing 8)
- LPIN2 (lipin 2)
- EIF2AK3 (eukaryotic translation initiation factor 2 alpha kinase 3)
- SLC1A1 (solute carrier family 1 member 1)
- NMNAT3 (nicotinamide nucleotide adenylyltransferase 3)
- GABRD (gamma-aminobutyric acid type A receptor subunit delta)
- LOC101930053 (uncharacterized LOC101930053)
- LOC105378114
- CDC5L (cell division cycle 5 like)
- NUTM2A-AS1 (NUTM2A antisense RNA 1)
- PITPNM2 (phosphatidylinositol transfer protein membrane associated 2)
- HOMER2 (homer scaffold protein 2)
- VRK1 (VRK serine/threonine kinase 1)
- ZFAND4 (zinc finger AN1-type containing 4)
- HECA (HECA ribonucleoprotein granule regulator)
- CYP3A5 (cytochrome P450 family 3 subfamily A member 5)

Down-regulated or lower (34):
- AGAP1 (ArfGAP with GTPase domain, ankyrin repeat and PH domain 1)
- ARHGAP20 (Rho GTPase activating protein 20)
- BASP1 (brain abundant membrane attached signal protein 1)
- CACNA2D3 (calcium voltage-gated channel auxiliary subunit alpha2delta 3)
- CNKSR2 (connector enhancer of kinase suppressor of Ras 2)
- DENND1B (DENN domain containing 1B)
- DLG1 (discs large MAGUK scaffold protein 1)
- DLGAP2 (DLG associated protein 2)
- ENTREP2 (endosomal transmembrane epsin interactor 2)
- EPHA7 (EPH receptor A7)
- EXOC6 (exocyst complex component 6)
- HS6ST3 (heparan sulfate 6-O-sulfotransferase 3)
- KCNMA1 (potassium calcium-activated channel subfamily M alpha 1)
- KHDRBS2 (KH RNA binding domain containing, signal transduction associated 2)
- LDLRAD4 (low density lipoprotein receptor class A domain containing 4)
- LRRTM4 (leucine rich repeat transmembrane neuronal 4)
- MMP16 (matrix metallopeptidase 16)
- NAALAD2 (N-acetylated alpha-linked acidic dipeptidase 2)
- NCAM1 (neural cell adhesion molecule 1)
- NCAM2 (neural cell adhesion molecule 2)
- NIN (ninein)
- OPCML (opioid binding protein/cell adhesion molecule like)
- PARP8 (poly(ADP-ribose) polymerase family member 8)
- PTPRE (protein tyrosine phosphatase receptor type E)
- RNF180 (ring finger protein 180)
- RUNDC3B (RUN domain containing 3B)
- SHTN1 (shootin 1)
- SLC44A5 (solute carrier family 44 member 5)
- SNTG1 (syntrophin gamma 1)
- SPOCK3 (SPARC (osteonectin), cwcv and kazal like domains proteoglycan 3)
- STXBP5-AS1 (STXBP5 antisense RNA 1)
- TLN2 (talin 2)
- TNIK (TRAF2 and NCK interacting kinase)
- TRIM9 (tripartite motif containing 9)
